SELENOT (Homo sapiens): relations recorded in curated interaction databases

SELENOT interacts with ALDH3B1 (IntAct/BioGRID) [PMID 28514442, 33961781]; ARSL (BioGRID) [PMID 33961781]; AVPR2 (BioGRID) [PMID 33961781]; BORCS6 (BioGRID) [PMID 26186194, 33961781]; CCDC47 (BioGRID) [PMID 35271311]; CHRNB4 (BioGRID) [PMID 33961781]; CNPY3 (IntAct/BioGRID) [PMID 26186194, 28514442, 33961781]; CNR2 (IntAct/BioGRID) [PMID 31616248]; CXCR4 (BioGRID) [PMID 33961781]; DNAJB12 (BioGRID) [PMID 33957083]; EIF2B2 (BioGRID) [PMID 33961781]; ELAVL1 (BioGRID) [PMID 19322201]; GDPD5 (IntAct/BioGRID) [PMID 28514442, 33961781]; GFRA3 (BioGRID) [PMID 33961781]; GJA8 (BioGRID) [PMID 33961781]; HBB (IntAct/BioGRID/HPRD) [PMID 16169070]; HCRTR2 (BioGRID) [PMID 33961781]; ICA1 (BioGRID) [PMID 33961781]; IPPK (IntAct/BioGRID) [PMID 28514442, 33961781]; KEL (BioGRID) [PMID 33961781]; LPAR1 (IntAct/BioGRID) [PMID 26186194, 28514442, 33961781]; LRRC59 (BioGRID) [PMID 34079125]; NCLN (BioGRID) [PMID 35271311]; NIPAL1 (BioGRID) [PMID 33961781]; NPC1 (BioGRID) [PMID 33144569].
SELENOT interacts with PEX19 (IntAct/BioGRID) [PMID 26186194, 28514442, 33961781]; PPP4C (BioGRID) [PMID 33961781]; SCN4A (BioGRID) [PMID 33961781]; SCPEP1 (BioGRID) [PMID 33961781]; SEC61B (BioGRID) [PMID 34079125]; SIDT2 (BioGRID) [PMID 33961781]; SLC22A15 (BioGRID) [PMID 33961781]; SLC22A4 (BioGRID) [PMID 33961781]; SLC2A12 (IntAct/BioGRID) [PMID 28514442, 33961781]; SLC39A12 (IntAct/BioGRID) [PMID 28514442, 33961781]; SLC5A6 (BioGRID) [PMID 33961781]; SV2A (BioGRID) [PMID 33961781]; SYNE3 (BioGRID) [PMID 34079125]; TEX28 (IntAct/BioGRID) [PMID 28514442, 33961781]; TEX28P1 (IntAct/BioGRID) [PMID 28514442, 33961781]; TEX28P2 (IntAct/BioGRID) [PMID 28514442, 33961781]; TGOLN2 (BioGRID) [PMID 35696571]; TIGD3 (BioGRID) [PMID 33961781]; TMC4 (BioGRID) [PMID 33961781]; UPK1A (IntAct/BioGRID) [PMID 28514442]; VAPA (BioGRID) [PMID 34079125].